Organism: Homo sapiens
Source: CellMarker 2.0
Tissue: Blood
Condition: normal

Marker genes (5):
- CD33 (CD33 molecule): experiment (PMID 32966789)
- HLA-DR: experiment (PMID 32966789)
- ID2 (inhibitor of DNA binding 2): experiment (PMID 32966789)
- ITGAX (integrin subunit alpha X): experiment (PMID 32966789)
- SIRPA (signal regulatory protein alpha): experiment (PMID 32966789)

Cell type: Conventional dendritic cell, Blood
Cell Ontology: CL:0000990
Papers: Chromatin Landscape Underpinning Human Dendritic Cell Heterogeneity. Cell reports 2020 (PMID 32966789)
